GO term: beta-alanine catabolic process
Species: Mus musculus
Database: Gene Ontology annotations
Description: The chemical reactions and pathways resulting in the breakdown of beta-alanine.
Identifier: GO:0019484
Synonyms: beta-alanine breakdown; beta-alanine catabolism; beta-alanine degradation
Parent terms: is a amino acid catabolic process; is a non-proteinogenic amino acid catabolic process
Aspect: biological process
Evidence codes: ISO sequence orthology

Genes annotated directly (1):
- Aldh6a1 (aldehyde dehydrogenase family 6, subfamily A1): involved in, ISO
